Organism: Homo sapiens
Source: Harmonizome dataset GO Cellular Component Annotations 2025
Set type: cellular component
Association: gene-cellular component associations from curated gene annotations
Measurement: association by literature curation

Genes (91):
ADAM10 ADAM8 ADGRG3 AGPAT2 ALDH3B1 ANO6 AP1M1 ATP11A ATP6V1D ATP8A1 ATP8B4 C3AR1 CD177 CD33 CD36 CD47 CD53 CD59 CD93 CDC50A CEACAM1 CEACAM21 CEACAM8 CHRNB4 CKAP4
CLEC12A CLEC4D CLEC5A CMTM6 CYBA CYBB DEGS1 DGAT1 DNAJC5 FCAR FPR2 GPR84 HGSNAT HMOX2 HVCN1 ITGAL ITGAM ITGAV ITGB2 KCNAB2 LAIR1 LAMTOR1 LAMTOR2 LAMTOR3 LILRA3
MCEMP1 MLEC MMP28 MOSPD2 MS4A3 OLR1 ORMDL3 P2RX1 PGAP1 PGRMC1 PLAU PLAUR PRKCSH PTPRB PTPRJ RAB37 RAB44 RAP1A RAP2B SCAMP1 SLC15A4 SLC27A2 SLC2A3 SLC2A5 SLC44A2
SLCO4C1 SNAP23 SNAP25 STK10 STOM TARM1 TMBIM1 TMC6 TMEM63A TNFRSF1B TOM1 TRPM2 TSPAN14 UBR4 VAMP1 VAMP8

Set: specific granule membrane
The lipid bilayer surrounding a specific granule, a granule with a membranous, tubular internal structure, found primarily in mature neutrophil cells. Most are released into the extracellular fluid. Specific granules contain lactoferrin, lysozyme, vitamin B12 binding protein and elastase. (Gene Ontology, GO_0035579)
Link: http://amigo.geneontology.org/amigo/term/GO:0035579
